BMP binding
Homo sapiens, Harmonizome dataset GO Molecular Function Annotations 2025

Interacting selectively and non-covalently with a member of the bone morphogenetic protein (BMP) family. (Gene Ontology, GO_0036122)

Link: http://amigo.geneontology.org/amigo/term/GO:0036122
Set type: molecular function
Association: gene-molecular function associations from curated gene annotations
Measurement: association by literature curation

Genes (19):
BMPR1A, BMPR1B, BMPR2, CER1, CHRD, CHRDL1, CHRDL2, ENG, GDF5, GREM1, GREM2, HJV, LINC02762, SCUBE3, SOST, SOSTDC1, TCAP, TGFBR3, UCMA
